GO term: phosphoprotein phosphatase activity
Species: Candidozyma auris
Database: Gene Ontology annotations
Description: Catalysis of the reaction: a phosphoprotein + H2O = a protein + phosphate. Together with protein kinases, these enzymes control the state of phosphorylation of cellular proteins and thereby provide an important mechanism for regulating cellular activity.
Identifier: GO:0004721
Synonyms: phosphoprotein phosphohydrolase activity; protein phosphatase activity
Parent terms: is a phosphatase activity; is a catalytic activity, acting on a protein
Child terms with annotated genes: protein serine/threonine phosphatase activity (3); protein tyrosine phosphatase activity (13); protein tyrosine/serine/threonine phosphatase activity (9); MAP kinase phosphatase activity (1)
Aspect: molecular function
Evidence codes: IEA electronic annotation

Genes annotated directly: enables, IEA (9):
- B9J08_000244
- B9J08_001890
- B9J08_002336
- B9J08_003383
- B9J08_003576
- B9J08_004409
- CJI97_003569
- CJI97_003649
- CNA1

Further genes annotated to more specific terms (22):
- CJI97_005505
- B9J08_002848
- CJI97_004894
- CJI97_002261
- CJI97_000875
- CJI97_003691
- B9J08_000017
- CJI97_000307
- CJI97_000544
- CJI97_002904
- CJI97_000024
- B9J08_001034
- B9J08_000857
- CJI97_001054
- B9J08_000307
- CJI97_000684
- CJI97_003518
- CJI97_000105
- CJI97_002529
- CJI97_002516
- B9J08_001868
- B9J08_003618
